Organism: Homo sapiens
Source: miEAA, miRTarBase mature

microRNAs (49):
hsa-miR-3692-3p, hsa-miR-548w, hsa-miR-548ak, hsa-miR-20a-5p, hsa-miR-548am-5p, hsa-miR-559, hsa-miR-539-5p, hsa-miR-548ay-5p, hsa-miR-548as-5p, hsa-miR-548ar-5p, hsa-miR-607, hsa-miR-548bb-5p, hsa-miR-362-5p, hsa-miR-548au-5p, hsa-miR-548j-5p, hsa-miR-548ap-5p, hsa-miR-548h-5p, hsa-miR-335-3p, hsa-miR-548i, hsa-miR-548ad-5p, hsa-miR-548aq-5p, hsa-miR-548d-5p, hsa-miR-520g-3p, hsa-miR-1228-3p, hsa-miR-548c-5p,
hsa-miR-548o-5p, hsa-miR-651-3p, hsa-miR-3973, hsa-miR-548a-5p, hsa-miR-1252-5p, hsa-miR-520h, hsa-miR-548b-5p, hsa-miR-4533, hsa-miR-501-5p, hsa-miR-548y, hsa-miR-1287-3p, hsa-miR-6124, hsa-miR-4476, hsa-miR-1305, hsa-miR-935, hsa-miR-8078, hsa-miR-548ae-5p, hsa-miR-526b-5p, hsa-miR-6876-5p, hsa-miR-580-3p, hsa-miR-550b-3p, hsa-miR-6074, hsa-miR-500b-5p, hsa-miR-548ab

microRNA set: IKZF5
